cadmium ion transmembrane transporter activity
Homo sapiens, Gene Ontology annotations

Enables the transfer of cadmium (Cd) ions from one side of a membrane to the other.

Identifier: GO:0015086
Parent terms: is a transition metal ion transmembrane transporter activity
Aspect: molecular function
Evidence codes: IDA direct assay; IEA electronic annotation; ISS sequence or structural similarity

Genes annotated directly (2):
- SLC39A14 (solute carrier family 39 member 14): enables, ISS; IEA
- SLC11A2 (solute carrier family 11 member 2): enables, IDA PMID:12662899; IDA PMID:17109629

Shown not to apply (1):
- SLC30A5 (solute carrier family 30 member 5): enables, IDA PMID:22529353
